diarrhea
Mus musculus (genes given as human orthologs), Harmonizome dataset MPO Gene-Phenotype Associations

A gastrointestinal system disease described as the condition of having frequent loose or liquid bowel movements. Acute diarrhea is a common cause of death in developing countries and the second most common cause of infant deaths worldwide. The loss of fluids through diarrhea can cause severe dehydration which is one cause of death in diarrhea sufferers. Along with water, sufferers also lose dangerous amounts of important salts, electrolytes, and other nutrients. There are at least four types of diarrhea: secretory diarrhea, osmotic diarrhea, motility-related diarrhea, and inflammatory diarrhea. (Human Disease Ontology, DOID_13250)

Link: http://www.informatics.jax.org/searches/Phat.cgi?id=MP:0005036
Set type: phenotype
Association: gene-phenotype associations from phenotyping studies of knockout mice
Measurement: association by various assays depending on phenotype

Genes (33):
- AHR (aryl hydrocarbon receptor)
- B3GNT6 (UDP-GlcNAc:betaGal beta-1,3-N-acetylglucosaminyltransferase 6)
- CACNB4 (calcium voltage-gated channel auxiliary subunit beta 4)
- CCR2 (C-C motif chemokine receptor 2)
- ELF3 (E74 like ETS transcription factor 3)
- EPCAM (epithelial cell adhesion molecule)
- FOXP3 (forkhead box P3)
- GBP3 (guanylate binding protein 3)
- GFUS (GDP-L-fucose synthase)
- GIMAP1-GIMAP5 (GIMAP1-GIMAP5 readthrough)
- GNAI2 (G protein subunit alpha i2)
- GUCY2C (guanylate cyclase 2C)
- IL2 (interleukin 2)
- IL2RA (interleukin 2 receptor subunit alpha)
- ITPKB (inositol-trisphosphate 3-kinase B)
- JAK3 (Janus kinase 3)
- KRT8 (keratin 8)
- LIF (LIF interleukin 6 family cytokine)
- MAP3K8 (mitogen-activated protein kinase kinase kinase 8)
- MMP7 (matrix metallopeptidase 7)
- MUC2 (mucin 2, oligomeric mucus/gel-forming)
- NFIL3 (nuclear factor, interleukin 3 regulated)
- NFKB1 (nuclear factor kappa B subunit 1)
- NKX2-3 (NK2 homeobox 3)
- PCSK1 (proprotein convertase subtilisin/kexin type 1)
- PRKDC (protein kinase, DNA-activated, catalytic subunit)
- PTPN2 (protein tyrosine phosphatase non-receptor type 2)
- PTPRC (protein tyrosine phosphatase receptor type C)
- RAB8A (RAB8A, member RAS oncogene family)
- RELN (reelin)
- SLC26A3 (solute carrier family 26 member 3)
- SLC9A3 (solute carrier family 9 member A3)
- TRPV5 (transient receptor potential cation channel subfamily V member 5)
